PMC2689781 F7
Homo sapiens, Enrichr library PFOCR Pathways 2023

Study: PMC2689781
Set type: genes read from a pathway figure of a published paper
Resource: https://pfocr.wikipathways.org/

Genes (15):
PFKP, ADH1C, DLD, ENO2, ENO1, GPI, ALDOA, PIGQ, ALDOC, SUCLG2, PCK2, ADH1A, FBP1, ENO1B, ALDOB
